proteoglycan catabolic process (GO:0030167)
Homo sapiens, miEAA, GO Annotations indirect mature

microRNAs (2):
hsa-miR-26b-5p, hsa-miR-335-5p
